mesonephric tubule formation
Homo sapiens, Harmonizome dataset GO Biological Process Annotations 2015

The developmental process pertaining to the initial formation of a mesonephric tubule from unspecified parts. A mesonephric tubule is an epithelial tube that is part of the mesonephros. (Gene Ontology, GO_0072172)

Link: http://amigo.geneontology.org/amigo/term/GO:0072172
Set type: biological process

Genes (8):
GATA3, GDNF, GREM1, HNF1B, NOG, PAX2, SIX1, WNT9B
